# nucleotide catabolic process

Organism: Sus scrofa
Source: Gene Ontology annotations
Aspect: biological process
Evidence codes: IEA electronic annotation

The chemical reactions and pathways resulting in the breakdown of nucleotides, any nucleoside that is esterified with (ortho)phosphate or an oligophosphate at any hydroxyl group on the glycose moiety; may be mono-, di- or triphosphate; this definition includes cyclic-nucleotides (nucleoside cyclic phosphates).

Genes annotated directly (3):
- NT5E (5'-nucleotidase ecto): involved in, IEA
- UPP1 (uridine phosphorylase 1): involved in, IEA
- UPP2 (uridine phosphorylase 2): involved in, IEA

Further genes annotated to more specific terms (71):
- DUT (deoxyuridine triphosphatase)
- NUDT15 (nudix hydrolase 15)
- PDE4A (phosphodiesterase 4A)
- ENTPD4 (ectonucleoside triphosphate diphosphohydrolase 4)
- ENTPD7 (ectonucleoside triphosphate diphosphohydrolase 7)
- ENTPD1 (ectonucleoside triphosphate diphosphohydrolase 1)
- ENO2 (enolase 2)
- PARP14 (poly(ADP-ribose) polymerase family member 14)
- PGK2 (phosphoglycerate kinase 2)
- PFKM (phosphofructokinase, muscle)
- PFKL (phosphofructokinase, liver type)
- PDE8B (phosphodiesterase 8B)
- PDE4B (phosphodiesterase 4B)
- PDE4D (phosphodiesterase 4D)
- NNMT (nicotinamide N-methyltransferase)
- ALDOC (aldolase, fructose-bisphosphate C)
- CNP (2',3'-cyclic nucleotide 3' phosphodiesterase)
- ENO3 (enolase 3)
- TPI1 (triosephosphate isomerase 1)
- VCP (valosin containing protein)
- HPRT1 (hypoxanthine phosphoribosyltransferase 1)
- GAPDHS (glyceraldehyde-3-phosphate dehydrogenase, spermatogenic)
- ADPGK (ADP dependent glucokinase)
- NT5DC4 (5'-nucleotidase domain containing 4)
- DPYD (dihydropyrimidine dehydrogenase)
- PDE4C (phosphodiesterase 4C)
- PGAM2 (phosphoglycerate mutase 2)
- BPGM (bisphosphoglycerate mutase)
- NUDT12 (nudix hydrolase 12)
- DNPH1 (2'-deoxynucleoside 5'-phosphate N-hydrolase 1)
- HK3 (hexokinase 3)
- DPYS (dihydropyrimidinase)
- PFKFB2 (6-phosphofructo-2-kinase/fructose-2,6-biphosphatase 2)
- NT5C1A (5'-nucleotidase, cytosolic IA)
- PFKP (phosphofructokinase, platelet)
- NT5C (5', 3'-nucleotidase, cytosolic)
- GAPDH (glyceraldehyde-3-phosphate dehydrogenase)
- ENTPD6 (ectonucleoside triphosphate diphosphohydrolase 6)
- NT5C1B (5'-nucleotidase, cytosolic IB)
- NUDT17 (nudix hydrolase 17)
- PDE8A (phosphodiesterase 8A)
- ALDOB (aldolase, fructose-bisphosphate B)
- NUDT4 (nudix hydrolase 4)
- PDE2A (phosphodiesterase 2A)
- HINT1 (histidine triad nucleotide binding protein 1)
- PKLR (pyruvate kinase L/R)
- URAD (ureidoimidazoline (2-oxo-4-hydroxy-4-carboxy-5-) decarboxylase)
- ADA (adenosine deaminase)
- SARM1 (sterile alpha and TIR motif containing 1)
- GDA (guanine deaminase)
- HK2 (hexokinase 2)
- PGAM1 (phosphoglycerate mutase 1)
- CDA (cytidine deaminase)
- PGK1 (phosphoglycerate kinase 1)
- DCTPP1 (dCTP pyrophosphatase 1)
- ENO4 (enolase 4)
- GPI (glucose-6-phosphate isomerase)
- NT5C2 (5'-nucleotidase, cytosolic II)
- PKM (pyruvate kinase M1/2)
- PDE9A (phosphodiesterase 9A)
- NUDT18 (nudix hydrolase 18)
- NT5M (5',3'-nucleotidase, mitochondrial)
- XDH (xanthine dehydrogenase)
- SAMHD1 (SAM and HD domain containing deoxynucleoside triphosphate triphosphohydrolase 1)
- ITPA (inosine triphosphatase)
- F1RUK3
- UCP2 (uncoupling protein 2)
- ENO1 (enolase 1)
- ALDOA (aldolase, fructose-bisphosphate A)
- HKDC1 (hexokinase domain containing 1)
- HK1 (hexokinase 1)

Identifier: GO:0009166
Synonyms: nucleotide breakdown; nucleotide catabolism; nucleotide degradation
Parent terms: is a nucleotide metabolic process; is a nucleoside phosphate catabolic process
Child terms with annotated genes: purine nucleotide catabolic process (60); pyrimidine nucleotide catabolic process (11); deoxyribonucleoside triphosphate catabolic process (5); cyclic nucleotide catabolic process (9); ribonucleotide catabolic process (58); diadenosine polyphosphate catabolic process (2); pyridine nucleotide catabolic process (33); flavin adenine dinucleotide catabolic process (1)
